Organism: Drosophila melanogaster
Source: FlyBase phenotype annotations (phenotypic class, or the anatomical structure affected)

Genes whose perturbation gives this phenotype (1):
- sv (shaven): sv<spa-1> PMID:9284046; sv<spa-pol> PMID:9284046

Phenotype: pseudocone
Extracellular secretion that is found between the corneal lens and the apical surface of photoreceptors and cone cells. It is made up of a gelatinous, clear substance that is secreted in pupal stage by the four underlying cone cells and primary pigment cells.
Identifier: FBbt:00004198
Parent terms: is a cuticular specialization; part of lens
